# Red blood cell(erythrocyte), Soft palate

Organism: Mus musculus
Source: CellMarker 2.0
Tissue: Soft palate
Condition: normal

Marker genes (1):
- Hba-x (hemoglobin X, alpha-like embryonic chain in Hba complex): experiment (PMID 33482080)

Papers: Runx2-Twist1 interaction coordinates cranial neural crest guidance of soft palate myogenesis. eLife 2021 (PMID 33482080)
